sphingolipid delta-4 desaturase activity
Gallus gallus, Gene Ontology annotations

Catalysis of the reaction: an N-acylsphinganine + 2 Fe(II)-[cytochrome b5] + O2 + 2 H+ = an N-acylsphing-4-enine + 2 Fe(III)-[cytochrome b5] + 2 H2O.

Identifier: GO:0042284
Synonyms: delta-4 sphingolipid desaturase activity
Parent terms: is a oxidoreductase activity, acting on paired donors, with oxidation of a pair of donors resulting in the reduction of molecular oxygen to two molecules of water
Aspect: molecular function
Evidence codes: IBA biological aspect of ancestor; IEA electronic annotation; ISS sequence or structural similarity

Genes annotated directly (2):
- DEGS1 (delta 4-desaturase, sphingolipid 1): enables, IEA; ISS; IBA
- DEGS2 (delta 4-desaturase, sphingolipid 2): enables, IEA; IBA
